Transcription factor: KDM2B (lysine demethylase 2B)
Species: Homo sapiens
Database: ChEA3 tissue library, other lower GI
Content: genes co-expressed with the factor in samples of this tissue

Co-expressed genes (300):
FHAD1, LRRIQ1, EMC3-AS1, DACT2, B3GALT1, C6orf118, CFAP251, NME7, MAGI1, CFAP107, FAM110D, RP5-994D16.11, LCN12, MFSD2A, CCDC191, FBXO48, HMGB1P39, NOXA1, CITED4, DRC1, OR1AB1P, CARS2, HOXB7, DNAI7, SNTN,
CFAP161, ADAM1B, GATAD1, HOATZ, MSX1, CFAP126, CFAP57, RP3-449O17.1, SPAG17, OFD1, CIMIP6, CCDC146, WDR38, DMKN, B3GNT6, DPPA4, ANKUB1, CCDC81, ARMC3, SOX17, CAPS, DYDC2, DRC3, MEFV, KB-1980E6.2,
TMEM161B, CCDC78, LRRC71, UMODL1, ZNF273, GNB5, CCL22, RP11-15G8.1, CAPN12, RP11-709A23.2, MYCBPAP, FBXL8, AFMID, ODAD4, KCTD1, NWD1, LRRC2, RIBC2, VWA3A, CFAP276, CSF2RA, KIF6, ADGB, TMEM145, ARHGEF15,
KCNE1, DYNC2I1, GNAS, NPDC1, SAXO4, FRMPD1, ARHGAP8, OVGP1, C1orf87, IHO1, CFAP53, RPL17-C18orf32, RASGRP3, PTPN2, TEKT2, SYNPO2L, AGBL2, ODAD1, LRRC74B, KCNG1, OLA1P3, TMEM116, ECI1, TSNAXIP1, RASEF,
ZNF80, ZFP91-CNTF, CFAP96, LARP1B, LRG1, DYNC1I1, NUGGC, NPFFR1, ACADL, HINT3, CDC20B, MTRNR2L4, TSLIG3C, KRT8P28, CCDC17, ZNF716, SPAG1, SPEF1, ZMYND8, HMGN1P38, TMEM190, FUT8, GCNA, CALML4, RNPC3,
PLCXD1, CFAP221, CUEDC1, PABIR3, RIIAD1, KIF27, EPB41L2, MS4A8, ZBBX, NPIPB3, AK7, WFDC2, TLR7, DNAJB13, ZBTB8B, TRAPPC2, HINFP, CFAP144, CFAP45, C19orf81, ZNF665, DRC7, ZNF74, CHD6, CPM,
MNAT1, AKAP14, RP11-366M4.17, AC019178.2, OFD1P11Y, NEK5, FAM187A, ANKRD18A, VENTXP3, GDF5-AS1, AC007679.1, FRMPD3, LBHD1, RP13-926M18.1, ZNF8, ABHD17AP4, TRAPPC2P2, TM7SF2, OR4F5, RP11-428G5.1, USHBP1, IQCN, NPIPB5, RP11-566K19.9, TNFRSF9,
MORN3, NEIL1, DNAI2, CIMAP1B, SRGAP3, TEC, ZNF859P, SYTL1, ZNF528, CCDC170, PPP5D1P, CDHR4, SEMA6B, RHPN1, OR2D3, DNAAF11, BBOF1, AC004461.4, ICAM2, C15orf40, AL928654.7, ACOX3, RP11-483G21.3, DENND6B, SYNE4,
HS3ST1, AC111200.2, TRIM41, SULT2B1, SLC25A35, SYT12, MTCO3P12, HMGB1P16, FYB2, WDR93, MTHFD2P1, GIGYF2, FBXO16, RP5-1187M17.10, CFAP210, RHEX, THEM4, CCDC24, DNAH10, CFAP157, DNAAF1, DNAH12, SNX22, RSPH4A, MT-ND3,
DAP3P2, MNS1, DLX5, MTCO2P22, DLEC1, HEY2, FABP7, PLIN5, GOSR1, SLC35E3, CAPSL, ANKRD37, SPDEF, DYNLRB2, CABYR, CCDC177, PPP1R42, PRSS44P, AK9, CEP104, MAPK9, RSPH10B2, DRC2, IFT54, DNAL1,
SH2B1, XXBAC-BPG111L9.8, C8orf44, PTGR2, DCDC1, RNF183, PANO1, DNAH11, KRT5, RP11-359I18.1, CFAP61, AMER3, RNASET2, KCNRG, LIN52, H2BC4, ZNF138, BCL7A, MAST4, CFAP46, CNR2, PCP2, TPPP3, SIRT5, CFAP65,
SCGB3A1, ZYG11A, POU2F3, SPOUT1, OCIAD2, NAPSB, CIMIP5, RP1-34B20.21, WDR62, C5AR2, HID1, CWF19L2, PIR, CRX, RP11-1134I14.2, ANKRD66, RP11-552E4.3, PRR19, RRP12, DLX6, CFAP100, TNNI3, AC073551.1, TTC21A, FUT2BP
